DisGeNET Gene-Disease Associations
Organism: Homo sapiens
Source: Harmonizome
Gene-disease associations sourced from curated repositories, GWAS catalogues, animal models and the scientific literature

## Fbxl4-Related Encephalomyopathic Mitochondrial Dna Depletion Syndrome
Genes: FBXL4

## Ovarian Cystic Teratoma
Genes: CD274, CTLA4

## Hypercalciuria, Childhood, Self-Limiting
Genes: CLDN16

## Red Man Syndrome
Genes: MRGPRX2

## Endometrial Sarcoma
Genes: CCND1, EGFR, KIT, PGR, PHF1, YWHAE

## Nodular Cutaneous Amyloidosis
Genes: TTR

## Transcobalamin Ii Deficiency
A vitamin B12 deficiency that is characterized by a lack of vitamin B12 intestinal absorption resulting from a deficiency in the B12 transport protein TCII. (Human Disease Ontology, DOID_0050818)
Genes: CBLIF, MMUT, PPBP, TCN1, TCN2

## Intracavitary Tumors Of The Heart
Genes: CD34, IL6, MPRIP, PRKAR1A, RIPK3

## Tooth Development And Eruption Disorder
Genes: ARHGAP15, CACNA1S, FOXP1, NOL11, WNT10A

## Renal Cell Carcinoma With Paraneoplastic Erythrocytosis
Genes: VHL

## Rhizomelic Chondrodysplasia Punctata
A genetic disease that is characterized by systemic shortening of the proximal bones (i.e. rhizomelia), seizures, recurrent respiratory tract infections, and congential cataracts and has_material_basis_in mutations of the alkyldihydroxyacetonephosphate synthase (alkyl-DHAP synthase) gene. (Human Disease Ontology, DOID_2580)
Genes: AGPS, GNPAT, HSD17B4, PEX5, PEX7, PHEX

## Lipomatous Hemangiopericytoma
Genes: B3GAT1, CD34

## Herpes Labialis
Genes: ACKR1, APOE, C21orf91, IFNG, TLR3, TNFRSF14

## Renoprival Hypertension
Genes: CAT

## Respirovirus Infections
Genes: MMP9

## Pulmonary Arteriovenous Fistulas
Genes: ACVRL1, ENG, PTPN14, SMAD4

## Colon Serrated Polyposis
Genes: RNF43

## Abnormal Urine Alpha-Ketoglutarate Concentration
Genes: OGDH

## Familial Isolated Trichomegaly
Genes: FGF5

## Biotin Deficiency
Genes: AKT1, BTD, HLCS, SLC5A6

## Infection As A Complication
Genes: FUT1

## Occult Carcinoma
Genes: BRCA1, KRT19

## Acute Agranulocytosis
Genes: FUT4, ITGAL, ITGAM, KIT

## Sarcomatoid Hepatocellular Carcinoma
Genes: AFP, ALB, MICA, VIM

## Trophoblastic Tumor, Epithelioid
Genes: CD274, CD276, SLC22A4, VSIR

## Abnormality Of The Integument
An abnormality of the integument, which consists of the skin and the superficial fascia. (Human Phenotype Ontology, HP_0001574)
Genes: GJB2, RET, SLC35C1

## Familial Apolipoprotein C-Ii Deficiency
Genes: APOC2, FGF3, INTS2

## Superficial Femoral Artery Occlusion
Genes: CARTPT

## Heinz Body Anemias
Genes: HBA1, HBA2, HBB

## Small Intestinal Infarction
Genes: PROC, SERPINC1

